# interphase microtubule organizing center

Organism: Arabidopsis thaliana
Source: Gene Ontology annotations
Aspect: cellular component
Evidence codes: IBA biological aspect of ancestor

A microtubule organizing center found in interphase cells, which organize a longitudinal array of three to five MT bundles from the nuclear envelope during interphase. Each MT bundle is composed of two to seven MTs arranged in an antiparallel configuration, with the dynamic MT plus ends extending toward the cell tips and stable minus ends near the nucleus.

Genes annotated directly (2):
- GIP1: is active in, IBA
- GIP2 (mitotic-spindle organizing 1B-like protein (DUF3743)): is active in, IBA

Identifier: GO:0031021
Synonyms: iMTOC; interphase microtubule organising center; interphase MTOC
Parent terms: is a microtubule organizing center
